Transcription factor: FOSL2 (FOS like 2, AP-1 transcription factor subunit)
Species: Homo sapiens
Database: DoRothEA
Confidence scale: A (highest, curated) to E (lowest, predicted from motifs or co-expression)

Confidence A, positive mode of regulation (10):
- UGT2B15 (UDP glucuronosyltransferase family 2 member B15)
- FOSL1 (FOS like 1, AP-1 transcription factor subunit)
- NOS2 (nitric oxide synthase 2)
- IVL (involucrin)
- CCR4 (C-C motif chemokine receptor 4)
- BCL6 (BCL6 transcription repressor)
- CLU (clusterin)
- MMP13 (matrix metallopeptidase 13)
- PLAUR (plasminogen activator, urokinase receptor)
- BRCA1 (BRCA1 DNA repair associated)
